Organism: Homo sapiens
Source: miEAA, miRTarBase mature

microRNAs (10):
hsa-miR-124-3p hsa-miR-150-5p hsa-miR-155-5p hsa-miR-16-5p hsa-miR-196a-5p hsa-miR-221-5p hsa-miR-222-3p hsa-miR-222-5p hsa-miR-24-3p hsa-miR-320a-3p

microRNA set: SSSCA1
